GO term: poly(A) binding
Species: Sus scrofa
Database: Gene Ontology annotations
Description: Binding to a sequence of adenylyl residues in an RNA molecule, such as the poly(A) tail, a sequence of adenylyl residues at the 3' end of eukaryotic mRNA.
Identifier: GO:0008143
Synonyms: poly(A) binding, within an RNA molecule; poly(rA) binding; poly-A binding; polyadenylate binding
Parent terms: is a poly-purine tract binding
Aspect: molecular function
Evidence codes: IBA biological aspect of ancestor; IEA electronic annotation

Genes annotated directly (3):
- PABPC1 (poly(A) binding protein cytoplasmic 1): enables, IBA; IEA
- PABPN1L (PABPN1 like, cytoplasmic): enables, IBA; IEA
- ZC3H14 (zinc finger CCCH-type containing 14): enables, IEA; IBA

Genes annotated directly: enables, IEA (5):
LOC102165761, DDX3X, EIF4A3, ELAVL4, FMR1

Genes annotated directly: enables, IBA (10):
A0A4X1SFU0, PAN3, RBMS2, PABPC5, RBMS1, PABPC4L, PABPC1L, PABPN1, RBMS3, KHDRBS2
